microRNA set: TIMM17A
Species: Homo sapiens
Database: miEAA, miRTarBase mature

microRNAs (32):
- hsa-miR-3121-3p
- hsa-miR-106a-5p
- hsa-miR-520a-3p
- hsa-miR-17-5p
- hsa-miR-520e-3p
- hsa-miR-302b-3p
- hsa-miR-93-5p
- hsa-miR-520b-3p
- hsa-miR-520d-3p
- hsa-miR-302c-3p
- hsa-miR-526b-3p
- hsa-miR-20b-5p
- hsa-miR-302a-3p
- hsa-miR-375-3p
- hsa-miR-519d-3p
- hsa-miR-373-3p
- hsa-miR-130b-5p
- hsa-miR-593-3p
- hsa-miR-548az-5p
- hsa-miR-106b-5p
- hsa-miR-6818-3p
- hsa-miR-6895-3p
- hsa-miR-302e
- hsa-miR-372-3p
- hsa-miR-16-5p
- hsa-miR-4753-3p
- hsa-miR-548t-5p
- hsa-miR-520c-3p
- hsa-miR-4326
- hsa-miR-302d-3p
- hsa-miR-30a-5p
- hsa-miR-20a-5p
